PAX2 (Homo sapiens): relations recorded in MSigDB transcription factor motif sets

PAX2 controls expression of A1CF; A2M; ABCA6; ACADSB; ACTN3; ACTN4; ADAMTSL1; ADCY8; ADGRL2; ADRA2C; ADRB2; AGER; AKAP7; AKT1S1; ALKBH6; AMD1; AMOTL1; ANKRD40CL; ANKS1A; ANKS1B; APOBR; AQP5; ARHGAP12; ARL3; ASCC3.
PAX2 controls expression of ASIC1; ASIC2; ATF3; ATF7IP; ATP2C1; ATP5MC2; ATXN7L1; B3GALT5-AS1; B4GALT5; BAHD1; BATF; BATF3; BCL2L2; BCL6; BCL9L; BDNF; BEND4; BET1; BLVRB; BMP5; BNC1; BRICD5; BRPF1; BRS3; BTF3P11.
PAX2 controls expression of BTG1; BZW1; C12orf42; C12orf50; CA6; CA9; CACNA2D2; CACNA2D3; CACYBP; CADPS; CALCOCO1; CALM2; CASKIN2; CBX8; CCDC140; CCDC91; CCL22; CCN1; CCND1; CD274; CD40; CD74; CDC20; CDCA7L; CDH16.
PAX2 controls expression of CDK14; CDYL2; CELF4; CELF6; CFL2; CHD2; CHD6; CHML; CHMP4B; CHN2; CHODL; CHRDL1; CHRNA2; CHRND; CHST8; CIMAP1C; CITED2; CLDN18; CLDN2; CLEC4D; COL10A1; CP; CRB1; CRLF1; CRYGB.
PAX2 controls expression of CSF2; CSMD3; CTNND1; DDX23; DEGS2; DHH; DHRS3; DLG2; DLG3; DLL1; DMD; DNAJC4; DNER; DNTTIP1; DOCK4; DPF3; DTNA; DUSP4; EBF1; ECHDC2; EDA; EGFR; EGLN2; EGR3; EHBP1.
PAX2 controls expression of EIF4G1; EIF5; ELAVL4; ELK3; ELP4; EME1; EMX2 [PMID 9165114, 9453363, 21731775, 22510988]; EN1; ENTREP3; EPB41L3; EPHB1; EPN3; ERF; ERI1; ESAM; ESRRG; ETHE1; ETV5; ETV6; EVL; FAM107A; FAM110A; FAM78A; FAM81A; FANCI.
PAX2 controls expression of FBXO36; FEV; FEZ2; FGF10; FGF14; FGF9; FKBP7; FLNC; FLOT1; FLRT1; FOS; FOXA1; FOXG1; FOXN3; FOXP2; FRMD4A; FSTL1; FZD10; GALNT4; GAS2; GATA1; GATA3; GJB1; GLA; GNB4.
PAX2 controls expression of GOLGA7; GPC3; GPR85; GPX1; GRAP2; GRIA1; GRID2; GRIK3; GSC; GSX1; GTPBP1; H4C3; HAVCR2; HBEGF; HDAC9; HDDC2; HHEX; HIPK1; HIRA; HIVEP3; HNF4G; HNRNPH2; HOXA10; HOXA5; HOXB2.
PAX2 controls expression of HOXB3; HOXB4; HOXB5; HOXB9; HOXC10; HOXC11; HOXC12; HOXC4; HOXD3; HPSE2; HTR7; ICAM1; IER3; IFRD2; IGF1; IGF2BP1; IGSF21; IKZF5; IL27; IMMP1L; ING3; INHBA; INO80; INTS10; IP6K2.
PAX2 controls expression of IRX3; ITGA7; ITGB3BP; ITGB4; JADE1; JAG1; JMJD1C; JOSD1; KANSL3; KCNA2; KCNE4; KCNIP2; KCNJ10; KCNK10; KCNK9; KCNQ1DN; KCNQ5; KDM4B; KIAA0586; KLHL3; KMT5A; KRT23; KRT84; KRTAP17-1; KTN1.
PAX2 controls expression of LASP1; LDB1; LENG9; LIMK2; LIN9; LMAN2; LMO3; LMO4; LOX; LRRFIP2; LRRK1; LRRTM1; LRRTM4; LSAMP; LSG1; LUC7L; LUC7L2; LUC7L3; LUZP1; MAML2; MAML3; MAP1A; MAP2K5; MAP2K6; MARCHF1.
PAX2 controls expression of MARCKS; MARVELD3; MBNL1; MCTS1; MEGF8; MEIS2; METAP1; MEX3C; MGLL; MID1IP1; MIDEAS; MIOX; MIR22HG; MISP; MN1; MOB3C; MOSPD1; MRPL27; MRPL40; MRPS6; MUC15; MUSK; MYADM; MYF6; MYO18B.
PAX2 controls expression of NDUFA13; NEDD4; NEDD9; NFATC1; NFIB; NFKBIA; NFYA; NHS; NIPBL; NKX2-8; NMBR; NOL4L; NOSTRIN; NOVA1; NPAS2; NPVF; NR2F1; NRG1; NRP2; NTM; NTRK1; NTRK2; NUFIP2; NUP54; NYAP1.
PAX2 controls expression of OARD1; OFCC1; OIT3; OLFM2; OSBPL9; OSR1; OTOP2; P4HA2; PACRG; PAFAH1B1; PALS1; PALS2; PAX3; PCDH17; PCDH7; PCNX1; PCYT1B; PDE10A; PDHA2; PDZD7; PER2; PFKFB3; PHACTR3; PHGDH; PHOX2B.
PAX2 controls expression of PLAC1; PLEC; PMP22; POC1B; POLR1G; POLR3GL; POU3F2; PPA1; PPARD; PPARG; PPARGC1B; PPDPF; PPID; PPP1R12A; PPP1R3C; PPP1R9B; PPP2R2B; PPP2R5C; PPP3CA; PRDM1; PRDM13; PRG4; PRICKLE3; PRIM2; PRKCH.
PAX2 controls expression of PRKN; PRRG4; PRRX1; PTCH1; PTCH2; PTCHD1; PTH1R; PTK2B; PTK7; PTPN6; PURA; RANBP3L; RARB; RASAL2; RBM14; RBM3; RBMS3; RCL1; RFX4; RFX5; RGL2; RGS3; RHOA; RNF11; RNF122.
PAX2 controls expression of RNF128; RNF182; RNF220; RNF34; RPL13A; RPS6KB1; RREB1; RTN1; RUNX1; RUNX1T1; S1PR2; SCUBE3; SDC1; SDCCAG8; SEC14L1; SELENOI; SEMA3A; SEMA6D; SERBP1; SERPING1; SERPINI1; SESN3; SFTPC; SFXN2; SHCBP1L.
PAX2 controls expression of SKIL; SLC16A6; SLC1A4; SLC20A1; SLC26A7; SLC2A14; SLC39A2; SLCO2B1; SLCO3A1; SLIT3; SLITRK5; SMPX; SNCAIP; SNHG29; SOCS2; SOX10; SOX14; SP6; SP7; SPATS2; SPRR1A; SPRY2; SPTBN4; SRPX; ST6GAL1.
PAX2 controls expression of ST8SIA2; STIP1; STMN2; STX5; SYNPO2L; SYT6; SZRD1; TAF11; TAF5; TAL1; TBC1D17; TBCC; TBX5; TBXT; TCF12; TCF4; TCF7L2; TCTA; TEAD1; TENT5C; TEX47; TGFB3; TGFBR1; THAP7; TIGD3.
PAX2 controls expression of TIMM9; TLCD4; TLE3; TMEM187; TMEM53; TMPRSS5; TNKS1BP1; TNKS2; TOB1; TOMM20; TP53INP1; TP63; TPM3; TRIB1; TRIM2; TRIM8; TRPM3; TSACC; TSEN54; TSPAN13; TSPYL2; TTLL10; TUG1; TWIST1; UBAC2.
PAX2 controls expression of UBASH3B; UBE2A; UBE2C; UBE2H; UBR3; UNC13B; UNC13D; UNC45B; UPK2; USH1G; VCL; VPS37B; VWF; WASHC4; WBP1; WBP1L; WBP4; WDR54; WDR81; WFDC3; WT1-AS; WWOX; XPO1; XPR1; YPEL4.
PAX2 controls expression of ZBTB16; ZBTB32; ZC3H11A; ZCCHC14; ZEB2; ZFPM2; ZIC3; ZIC4; ZMYND8; ZNF143; ZNF184; ZNF263; ZNF646; ZNF668; ZNF703.
PAX2 has its expression controlled by AHR; CDC5L; DBP; EBF2; FOXO4; GATA1; GFI1; GTF2A1; GTF2A2; GTF3A; HNF1A; IRF1; LEF1; LMO2; MAX; MAZ; MECOM; MEIS1; MYC; MYOG; NF1; NFE2L1; NHLH1; NR3C1; PAX4.
PAX2 has its expression controlled by PITX2; POU1F1; POU2F1; POU3F1; REPIN1; SMAD3; SP1; SPI1; SPZ1; SREBF1; STAT1; STAT2; TCF3; TFCP2; VSX1.